Organism: Homo sapiens
Source: Probes & Drugs

Targets (9):
- AAK1 (AP2 associated kinase 1): biochemical pActivity 5.86; cellular pActivity 5.16
- ABAT (4-aminobutyrate aminotransferase): biochemical pActivity 5.58
- DRD2 (dopamine receptor D2): biochemical pActivity 6.47
- DRD3 (dopamine receptor D3): biochemical pActivity 6.37
- GAK (cyclin G associated kinase): biochemical pActivity 5.96; cellular pActivity 5.19
- ICAM1 (intercellular adhesion molecule 1): cellular pActivity 6.16
- IKBKB (inhibitor of nuclear factor kappa B kinase subunit beta): inhibitor; biochemical pActivity 7.59; cellular pActivity 6.15
- IRAK3 (interleukin 1 receptor associated kinase 3): biochemical pActivity 6.04
- NFKBIA (NFKB inhibitor alpha): cellular pActivity 6.05

Compound: BI 605906
